Organism: Homo sapiens
Source: ChEA3 tissue library, upper GI
Content: genes co-expressed with the factor in samples of this tissue

Co-expressed genes (300):
ZFAT, RP11-488L18.4, KIF13B, SETX, MBOAT1, DYNC1H1, HIVEP2, EIF4B, HERC1, SMG1, VPS13D, SACK1A, RNF169, GS1-114I9.3, AKAP13, PTPRB, DOCK9, RBL2, ME1, HUWE1, CTC-471F3.5, HMGN4, ZFY, SMG1P1, VWF,
NUMA1, PCDHGB3, RAB11FIP1P1, BIRC6, LAMC1, HIPK3, IRAK3, UBR4, HECTD1, EIF4EBP2, NUTM2A, DOCK1, RPL23AP42, BLTP2, CAMTA2, USP9X, IL6ST, SPTBN1, ITPR2, TRAPPC10, ZDHHC20, SPTAN1, CTNNB1, EHBP1, WDFY3,
SLCO4A1, BCR, ZFYVE9, GCOM1, ITGAV, PDXDC1, GALNT2, CTNND1, RPSAP16, FCGR2C, CDV3, DST, PARP4, CICP14, ARHGEF25, ZNF410, EIF4G2, NDUFAF4P3, CLIC4, UTRN, HIF1A, SMG1P4, GBP2, GTF2I, IGF2R,
ATP13A4, NPM1P29, H2BC10, DNASE1L1, LRRC37A4P, LDLRAD4, CDC42BPB, ANKRD18EP, CRYBG3, WDR74, NIN, ATL3, OGFRL1, IGKV2D-28, APBB1IP, CSNK1A1, RAB27B, MAMDC2, MPRIP, BIVM-ERCC5, NSD1, TPM1, TET3, AFF4, SEPTIN2,
ZNF142, STXBP5, FAT1, CCDC150P1, C4B_2, PODXL, RIC1, C4B, CDK3, ARAP2, TAOK2, CLTC, CNOT1, ACACA, SRCAP, WNK1, FBXL19, NDST1, PCDHGB7, NPR1, KDR, PTPN11, AP000925.2, LRP1, IQGAP1,
NUTM2B, EPAS1, CIDEC, MYCBP2, ATL2, MLEC, KRT18P57, IGBP1P1, KMT2D, TAOK1, STRN, USP9Y, PARP14, SACS, PER3, DLST, STAB2, TAS2R19, ERMP1, C1QTNF3-AMACR, TJP1, RPL23AP81, ZNF316, TRRAP, C4A,
STON2, FRYL, ARK2N, RP5-916O11.3, FURIN, SLC38A1, KITLG, PICALM, API5, ACTG1P3, MCAM, ZRANB1, UBE2Q2P16, TBC1D14, KRT3, RP11-863K10.4, MACF1, ADAM15, ZNF337, NR2C2, PLCG2, GPD1L, ZNF354B, GPR75, RP1-37M3.8,
FBXW10B, COBLL1, STEAP3, MED13L, MAPKBP1, HNRNPU, HTT, PHB1P9, SUN2, PANX1, MYL9, GOLGA3, BDKRB2, IDO1, ANKRD27, FMN1, DIO2, RP11-468E2.1, ZSWIM8, RNPEPL1, RASA4DP, RP11-611O2.3, RP11-603K19.1, LAMA2, LMO7,
GTF2IP14, KRT18P31, MFAP3L, TASOR2, CSDE1, ARHGEF11, ARHGEF12, CHPF2, PRICKLE2, MDN1, TRANK1, CPD, DMD, CANX, HNRNPCP7, CUL9, RP11-49K24.5, ATP2B4, PHACTR2P1, PTPRM, YAP1, RGS5, GUCY2C, SMURF1, RUSF1,
E2F4, HNRNPA1P45, TDRD7, DDX5, CSPG4P11, NCKAP1, ZNF710, CTC-527H23.1, KDM5D, APP, DICER1, PCGF5, RPTOR, IGLV5-52, DHCR24, AC068279.3, RP11-453E17.3, UBR5, DYSF, PCDHGA4, TAS2R31, GCN1, ARRDC4, CPEB2, EEF2,
RP11-456J20.1, PITRM1, PIK3R5, HAPSTR1, RANBP2, NANOGP5, PIK3R3, AHNAK, RP11-54I5.1, KMT2C, ILK, SH3BGRL2, INPP5A, LY75-CD302, RP11-274B21.2, CYP4F35P, RP3-468K18.6, ARHGAP5, AF011889.5, KIF1C, HTR2B, H2BC3, SORT1, EFCAB14, MTRNR2L6,
ASH1L, NOS2, DPY19L1P2, RNF213, AC090498.1, RP11-384K6.6, TMEM63B, A2M, DEF8, OPLAH, OS9, CTB-75G16.1, LMOD1, ACTG1P10, LTBP2, VIPR1, FMO2, ATP2A2, FHL1, ERAP1, ZNF839P1, ADAM19, MTHFD1P1, FCGR2B, RNF123

Transcription factor: ZBTB1 (zinc finger and BTB domain containing 1)
